# ATRX (ATRX chromatin remodeler) (part 1 of 2)

Organism: Homo sapiens
Source: GTRD 20.06
Method: at least one ChIP-seq meta-cluster of the factor in the promoter, -1000 to +100 bp from the transcription start site

Bound genes (6261):
RESF1, ORAI3, GATM, ENSG00000259753, SGPL1, PPP2R3C, MAFK, SPAG4, CEP120, RNY4P18, GAS2, ENSG00000279259, PTEN, U2SURP-AS1, MOSPD3, ENSG00000230992, PGBD2, GGCX, ENSG00000227036, POLDIP2, B4GALT3, UFC1, GPR137, STPG2, MYLIP,
LRRC2, CLIC4, PLEKHH1, AL359710.1, MDK, INO80E, TMEM69, CAPS2, YARS1, CIC, MNT, PGLS, ZC3HC1, IPPK, TGFBRAP1, PSME3, ALS2, PGBD1, DNAJC4, USP3-AS1, MBTPS2, PAK1, COX16, STK16, UBE2QL1,
MRPS26, ENSG00000278922, SRP19, SKIC8, AC008738.1, POP1, AP001437.1, KPNA5, MAPKBP1, MRPS14, ENSG00000233805, ABCA3, PTPN18, RPL6P18, VPS37A, LONP2, GBA1LP, AP4B1, RNU4ATAC, TENT2, BICRA, ENSG00000253852, NFKBIZ, CDRT15P3, LAMTOR2,
PDXK, AL022323.2, ACYP2, ENSG00000203546, BCAR1, LINC00682, HOMER1, FAM229B, ARF6, STX1A, FAM227B, ITM2C, ACTG1, RRN3, DRAM1, AL360268.1, ZNF205, DPY19L4, CNOT2, ELMO1, HACD1, ENSG00000259060, RPRM, WDR3, ZNF280D,
HCFC1, ZNF37BP, DNASE2, CDC42EP3, ZFHX4-AS1, ZNF581, LINC01535, CISD3, UNC80, ITGA3, TPM3P9, PSMD8, RORA-AS1, ARPP21, SLC44A2, TMED4, CCND1, ZNF804A, ZNF260, ABHD5, AC100778.3, RPAIN, PSMD9, ZNF77, MYZAP,
ENSG00000261427, ENSG00000262352, MRPS24, CD2BP2, ZDHHC24, ENSG00000124593, ZFYVE21, ZNF529, RUNX1T1, ZNFX1, SEC23A-AS1, PNKP, SEPTIN7P13, FAU, GALNT16, SNHG28, FPGS, CENPBD1P, GDI2, ZER1, PLEKHA3, HLTF, AC025287.2, JARID2-AS1, ENSG00000004866,
SLC75A1, ENSG00000267383, ENSG00000256632, DGCR8, TOMM20, USP22, TNFSF9, PSME3IP1, CCDC159, PRKD2, ZNF219, AP4E1, TMEM126A, POFUT1, ENSG00000254692, AC012485.1, VAMP1, TBL1XR1, CSRP1-AS1, DNAJB5, OSTF1, LINC02980, RNU5A-1, ZNF789, ENSG00000233720,
KDM2A, SLC16A1, LCP1, RASSF8, RHOT1, TSNAXIP1, KCNG4, COL5A1, HPCAL1, MIER1, AEBP2, MT-TP, ELOVL1, LOC124902860, ANXA2, SMAD6, KIF1B, SLC4A7, HOOK3, RNF24, CD68, IMPACT, ZBTB20, ABI2, HSD17B6,
NES, PSAP, UBAC2-AS1, TFE3, PHIP, NDUFB7, NBPF12, ENSG00000250762, SUPT7L, EDN1, SUGT1P4-STRA6LP, LOC124903852, TRPC1, HAND2, SCAPER, TAF1B, PSMD2, PKD2, CCDC92, PAPOLG, LOC102724135, PGRMC2, MTERF1, BTAF1, STAC,
FRRS1, SERPINH1, HPGD, RGS5, KHDRBS1, ETFDH, SOCS5, AL158835.2, MLF2, ZNF557, VCPKMT, MRPS12, KCNH2, MAML1, LAMP1, CNOT7, PPP6R2, DIAPH1-AS1, TSKU-AS1, GCNT1, MADD, RP9, EIF3H, STARD9, ATPAF2,
TBC1D2, SAE1, ENSG00000139323, MCOLN1, SLC25A11, PDHX, PTPRU, ABITRAM, ENSG00000240063, TMEM200B, TFEB, NREP, AC020910.5, HMCES, ENSG00000279505, TMBIM6, SULT6B1, AP001412.1, CT66, MKRN1, DDX11L17, SMC5, ODF2, B9D1, DUSP4,
MAT2B, IL6ST, CELF1, ENSG00000256843, ENSG00000237276, SNORD46, VEZF1, TMEM9, TTC7A, VDAC2, FBXL8, ENSG00000279369, CARHSP1, CBX3P2, GCC2, FLYWCH2, DNPH1, EMC7, CPSF7, GMFB, UHMK1, TATDN2, ENSG00000249494, NOX4, CHPT1,
HBM, RFPL2, ENSG00000176700, CISH, SLC40A1, ENSG00000265008, INKA2, POLR3H, TPK1, AC099788.1, ENSG00000268186, STAT2, TMEM105, OPA1, SLC66A2, ZDHHC23, NUDT3, ST3GAL5, CEP112, PPP1R12A, TRAPPC14, BMP2K, RLIG1, LOC105370047, ENSG00000238166,
SLC44A1, CALD1, MRPL38, METTL3, PRKAR1B-AS1, NOL4, ENTPD6, SFR1, KRCC1, RNASE4, ENSG00000270957, ENSG00000257839, PIGB, TMEM167B, ARID4A, DEDD, EPB41L4A-AS3, RTL10, ABCA17P, AC091271.1, MCM4, USP30, PHLPP2, BFSP1, ENSG00000274086,
RBM19, AFF1, HMBOX1, CLUH, CEP44, ENSG00000271855, LYL1, ACSS3, ARID3B, LINC00881, AL137802.2, DIP2B, NAGPA-AS1, SPOCK1, RPL23, JARID2, AL512598.1, DESI2, PHOX2A, RNF217, MAPK3, ADAMTSL4, VPS13B, ISG20, RNASE11,
FOXM1, ZNF667-AS1, PRANCR, IL13RA1, CERS6, EIF4B, POLR1F, PHOSPHO2, HMGN2, ACYP1, CFAP144, ENSG00000272192, CCDC7, PRKCE, GCH1, SNORD42B, PDXDC1, ZNF207, CAMSAP1, DDHD1-DT, COMMD8, TMSB10, CPEB2-DT, ANKAR, UBXN1,
MINPP1, MINK1, UNC119, LINC01144, ME2, RNU6-2, EHD1, ZNF7, BRK1, ZNF8-ERVK3-1, TMPO, P2RX4, LOC127814295, ENSG00000254860, ENSG00000273724, CT75, SMG1, DAB2IP, SCN8A, EFNA5, PFKFB2, DCPH1, INPP5A, ALKBH3, PEX26,
AAMP, ENSG00000283430, L3HYPDH, SNORA21, ENSG00000223745, SEC14L1, PDIA3, STEAP1, JSRP1, ENSG00000267179, UQCRH, RRAGC-DT, AKR1A1, SCAP, PIERCE2, ST7L, EEPD1, GCA, STUB1-DT, UBE2V1, ENSG00000220831, ENSG00000258285, SUGCT, NECAB3, GPCPD1,
HAGHL, CHMP6, WDR43, ZNF226, PABPC4, LMBR1L, RERG, INTS2, ENSG00000229462, MYNN, ENSG00000260148, VPS51, AC005786.2, YTHDF3, CHRNA4, PRNP, NGDN, ACAT1, AKIRIN1, FBXL13, NAA50, ZC3H7B, MAPDA, MTA2, ENSG00000267110,
ATG13, ADIPOR2, ARHGAP4, PHF3, BCDIN3D, RN7SL3, ZNF37A, ZNF736, FUBP1, SLC30A6-DT, CCND3, PIK3CD, POLRMT, METTL15, RPL15, GGA1, AFMID, PRKAR1B, CHP1, ENSG00000176124, ENSG00000178882, ZNF609, TBPL1, FZR1, ANO8,
ENSG00000260526, TOM1L1, SLC25A37, SCLY, ENSG00000245281, CALM2, PPP1R8, COMTD1, TTC23L, CDNF, FNBP1L, AL590666.3, ZNF383, STMN3, SART1, CHGB, CSF1, DPP3, MIR191, ZBTB25, NIP7, NDUFAF3, ZNF407, ATXN2, MRPL18,
ENSG00000283201, TRMT5, PELO, PAXBP1, ADAR, KIF3B, GATC, MSANTD2, UBE2H, BAIAP2, ZFP1, AC006213.5, ATXN2-AS, MBLAC2, OLA1, PIGV, TMEM45A, ZNF407-AS1, ANTKMT, PRKAG2, WFDC3, CASC3, E2F6, METTL18, KLHDC1,
SEC13, TGOLN2, RAVER1, HEATR5B, ZFAND4, PPOX, CTNNBL1, AOPEP, LOXL3, PDE11A, GRINA, RPAP2, WEE1, RASL11A, KLHL11, RABEPK, ZNF420, USP6NL, USP14, FABP5P3, JAG1, HSPB1, MNS1, HIP1, LRIG2,
AL136301.1, GTF2F1, MAZ, SERTAD3-AS1, PPARGC1A, THEM6, CHFR, ALG11, KAT14, ISOC1, RNA5SP283, WDR70, AKAP1, SLC66A3, NIT2, TESK2, VPS50, MRPS5, WEE2-AS1, CHD6, SCAI, GALNS, AP000911.1, AIRIM, LENG8,
PRPF40B, MARCHF10, AC087235.2, ZFP28, ARMC8, AC010761.5, ADSS2, HIKESHI, TP53BP2, BICRAL, TXNIP, ASAH1, STK32A, LYSMD3, NDUFAB1, LOC124904890, FAM219B, XPO5, H1-9P, PPP1CC, PRTG, KIF21A, PHKB, ENSG00000272657, MCUR1,
CNN3, AL023803.3, IGHMBP2, RNF34, SEMA6A, DRC2, CSPP1, RNF213-AS1, RFK, ZSWIM5, PEDS1-UBE2V1, PDXDC2P, MRPS31P5, RMC1, GFI1B, ZNF649, FIRRM, MAPK6-DT, ADPGK, PNO1, HMGB2, SARS2, GSE1, NKIRAS1, RXRA,
RNF168, SLC39A11, SPTLC2, ESCO2, PKN2, CRACD, LAP3, PDPR, PRDX4, SLC25A51, AC009570.1, ZNF17, TTC33, SLC30A1, RNA5SP191, GDPGP1, SNAPC2, PPA2, EMC1-AS1, FRS3, LIMCH1, CCNC, OTUD7B, SELPLG, AK1,
PSMD11, USP36, CLNS1A, ZNF491, SBDS, EIF4A3, BRIX1, NDUFS4, EIF4G2, PHRF1, HARBI1, ENSG00000260493, LRP12, BMI1, ZNF585B, DIPK1A, SCAF1, RFC2, IFT46, SIRAL2, ZNF107, HSP90AA1, MKRN2, AC068473.5, EIF2S3,
ENSG00000260007, FAM86B1, COPS8, CRTAP, ARHGAP26, DARS1-AS1, KCP, ARRDC3, ENSG00000260170, NDUFB6, MDM4, SLC8A1, SPRED1, KIFC2, H1-2, EPM2A, ARL6IP1, CLN6, ING4, PFKP, KIF11, JPT1, MRPL44, ZBTB35, SRCIN1,
PRKRIP1, STARD5, TACC1, MITD1, RANBP10, MAPK6, CORO1C, HDIP1, CTSH, MSH2, LINC01191, DHX30, PANK3, SNHG12, FOXRED2, ADORA2A, PPP1R15B, PRPSAP1, CERK, VPS4A, MTMR10, TMEM87A, QTRT1, GDF15, OVCA2,
DHCR7-DT, YTHDF1, TLR1, WDR12, SDHAF3, FHIP2B, AFF4, TSKU, MAP2K1, AC008897.2, CLN5, TNK2, SRCAP, AC006504.7, WWC3, ENSG00000259132, HEXD, SNX7, HIST1H3C, ENSG00000181222, ABHD12, LOC107986277, AVPI1, ST6GALNAC3, MAOA,
ANO10, DDHD1, ZFP69B, ASF1A, GART, HES6, PIGW, ZNF875, SNX29, CDC37L1-DT, P2RX6, RNF113A, RCAN1, C16orf89, RNU6-9, MT-CO3, ENSG00000272172, STX6, MIR4507, ZBED8L, ENSG00000249898, GCC2-AS1, RIOK3, TRAPPC8, NRDC,
TRNAU1AP, ENSG00000273654, MAGI3, CBFB, AC011369.1, KLF13, CSTF1, EFHD2, SLBP, Metazoa_SRP, CITED1, GXYLT1, SLC39A3, PRKAB2, IPO11, SEC23B, TBCC, ZSWIM9, INTS5, IQCE, ZNF81, ENTPD5, PRRT2, CRLF3, SLC35F5,
CTNNA2, AC090607.5, ATXN10, CCNH, AC098934.4, ANK1, CRY1, ATP5MF-PTCD1, AC008115.1, NAXE, GDAP2, ZNF143-AS1, GPLD1, BBS1, LIMD1, CEP295, ANAPC13, JMJD1C, GSTCD, MARCHF2, UBAP2L, SH2B3, KIAA1328, PAGR1, FRMD3,
RUSC2, BANF1, ENSG00000223473, SPRED2, SYNJ1, MILIP, AC008567.2, TANC1, DDX31, METTL27, RUNX2, MBOAT7, DCUN1D1, AC145124.1, FAM47E, RCCD1, CIT, HP1BP3, ENSG00000268790, VCF1, HMGCR, PNRC1, ENSG00000250330, PYURF, DPH5-DT,
BAG3, LRRC28, MAPK14, ZDHHC7, ENSG00000249421, ACTR1B, CIDECP1, DUSP16, CDCA4, RAB21, FOXK2, MICALL2, BRPF3, ZCCHC9, DDX41, ENSG00000233396, ZNF2, AC142472.1, ADGRL2, CHRNA7, DNM1P46, ENSG00000260714, TLE1-DT, ATP5MC1, POPDC2,
NABP2, VCP, PPHLN1, PSME4, RAB11FIP1, DRC9, SMIM29, CD7, ZNF773, LOC101928053, CALR, PTGES2, PCDH10, CEP57, GHR, ADAM15, S100A2, POLR2J, DTWD1, GORASP1, COQ10B, ENSG00000259577, CTBS, PTAR1, ENSG00000105793,
LOC100130612, CCDC43, ZNF721, SNAPC3, ZNF443, PMS2, PMS1, GUCD1, PIDD1, CMAHP, SH2D3C, USF2, MARCHF10-DT, BMAL2, ERMARD, DARS2, EEF1G, SUPT20H, PGBD4, AP5S1, AC023509.3, LINC02453, UBQLN1-AS1, TARS1, LOC107984948,
AMN1-AS1, RNASEK-C17orf49, FOXK1, ZNF8-DT, PKN3, HNRNPUL1, TCF7L2, SLC8B1, LEKR1, KCNJ8, ZYX, ECE1, MRPL49, ALDH3B1, RRP9, AMOTL1, LSP1, DNAJC16, LINC02525, PTPRF, LDHA, CBX3, AC068205.2, SGSM1, ODAD4,
VEGFA, ST13, KCNG3, ITGAV, PDF, AREG, MAST1, MAFG, ABHD17A, ENSG00000266904, NETO2, CAPN1, RNU6-92P, IFT20, NUP188, TMEM256, LIMD2, NELL2, ENSG00000235237, AL031665.2, YAF2, CD163L1, KDM4C, LOC124904137, SPATA20,
SMAP1, AC233992.1, FIGNL1, RNF7, ZNF780B, ZFAND5, AL356441.1, NME6, TMEM138, THBS4-AS1, FHL1P1, UBTD2, MSH5-SAPCD1, RRP8, RIOK1, KRT80, ZNF426, NRG1, FGD6, EPM2A-DT, ZNF619, TMEM184B, FANCD2, VMA12, EFNA3,
DIXDC1, STAT6, KBTBD7, RAB11A, PUS7L, GHRHR, GZF1, SPATS2, RABGGTA, MAPKAPK5-AS1, CPOX, SPINDOC, APOO, PROCA1, NRXN2, SOX9-AS1, RNF167, LRP6, TTC28, ENSG00000267422, SLC4A2, DHCR7, TRIP12, UNC5B, GALR1,
AC011468.1, MPP1, RASSF1, MCMDC2, GEMIN2, CUEDC2, PTPN4, HPS4, LOC107986448, ENSG00000263917, ANKS6, FRG1, REEP5, RNU6-1059P, AC092944.1, AC096920.1, KDELR2, AF129408.1, POLD1, NHERF1, KCNQ1, CAV1, CBR3-AS1, PSME1, MLLT1,
ZNF419, PPAT, ZNF792, MT-TQ, HAUS8, ADAMTS9, NFU1, AL008636.1, ZFC3H1, GASK1B, SV2C, ENSG00000273049, SEC31A, CYB561D2, DSCAM, TMOD1, GTF2E2, PDCD5, PTGES2-DT, TMEM70, SMPD1, AATF, RTN3, VARS2, TTPAL,
VGF, JMJD8, ELAVL1, ALKBH5, FGFR1, MYO1B, PDPR2P, GPR108, ENSG00000253379, TXNDC5, TIGD6, ZFP82, TESC, ENSG00000254483, HIBADH, AC006449.6, MIR3180-5, FAM3C, LRRIQ1, TPGS2, COIL, GAS1RR, ANPEP, CCDC88A, GSK3B,
LRRC51, MED4, EAF2, PLS3, PDGFC, SPPL2A, ENSG00000221031, CMTR2, ENSG00000256742, ZBTB42, MBNL1, TMEM185B, ZNF181, POLR2B, MOCS1, DHRS4-AS1, EPRS1, WDPCP, JUN, BMPR1A, AGGF1P7, SP110, SCAMP4, ENSG00000271335, SCARNA13,
AL008721.2, KIF7, ZNF350, PDE4DIPP6, COPRS, MACF1, ENSG00000281010, HS1BP3, TOB2, TET2, DCUN1D3, GSDME, SYNGR4, ZNF566-AS1, PCYOX1L, FRG1JP, CYP1B1-AS1, MIF4GD, FBXW7, CENPH, GLYATL1, LTAP1, ENSG00000267220, MACIR, ZNF394,
CS, RAB3GAP2, FOXN2, MIPEP, LRRC59, NFS1, POLH, NECAP2, ZNF319, MAP1A, UGDH-AS1, VGLL3, TICAM2, PMM1, AC009961.1, AP001062.2, ATF6-DT, RAB1A, LSM2, TET3, SNRPA1, ADGRL1, DDX3X, GTF3C2-AS2, CWC15,
ILK, PBX1, TBX20, GLMN, LOC101927793, MXD1, YIPF1, ENSG00000214265, PLEKHM1, TXNRD1, SELENOH, AC092143.2, ETNPPL, TAS1R1, CHD2, FBXL5, DNAJC11, PDE7A, RTTN, SLC25A3, IDH1, ZNRD2, COPS5, AL161772.1, RPS6KA1,
NOL7, ENSG00000274430, ENSG00000273432, LRRFIP2, SECISBP2, MNAT1, AC083843.2, ASAP3, ENSG00000279879, GRM8, ZNF354A, NAMPT, SEC22C, ZNF428, ZBTB40, NR4A1, CDIPTOSP, LOC124903037, KBTBD2, ENSG00000251583, PCDHB8, ENSG00000205622, FCHSD2, AC126763.1, PIP5K1C,
TMEM132A, CEP135, RCOR1, RFX1, RIDA, RAB18, BHLHE40-AS1, CHST12, ANKRD40, MIR6790, ANGEL1, DNAAF1, ATXN7L3, C16orf95, TRMT2A, FGFR3P6, FRG1CP, CTNNA1, SLC25A15, TMEM65, TENT5C-DT, TIMP1, PIERCE1, PPP1R37, SUMO3,
MRPS28, HMGA1, DUX4L37, NCOA6, TMEM129, TRIM13, TTC23L-AS1, TTC14-DT, GAP43, RASSF1-AS1, YPEL3, HRAS, NFATC3, CRTC1, PSMA1, TRA2B, SYCE2, SLC25A16, CCNL1, MMUT, ZNF638, PECR, KLHL5, PLAT, ENSG00000246250,
LUC7L3, DNAJA2-DT, SON, ENSG00000111850, CKAP5, BANP, VPS29, ENSG00000273270, RNF213, ENSG00000272677, WDR19, COMMD3, XRCC3, PIK3R3, TMEM39B, ENSG00000250194, MAP2K3, RMND5B, URGCP, LMCD1, KIZ, CD63, FOXA3, PLXNA2, MAN2B2,
SNORA78, SUCO, LRRC14, PRPS1, FHOD3, SEPTIN7P9, PARS2, POLE4, ENSG00000265818, RAB40C, MEA1, ENSG00000232202, MNMIP1, KPNA1, USP38-DT, AC012358.3, PDE6D, USPL1, AFG1L, MAP1B, COMMD7, ZCCHC2, ENSG00000271253, UBE3A, RPL37,
MOB4, PET117, CIPC, PNMT, AP3M2, ATAD2, SSX2IP, DR1, SGO2, ADCY3, FKBP14, RAB12, TOLLIP, L3MBTL1, ENSG00000203761, WDFY1, ENSG00000257303, GPATCH11, ENSG00000272645, PLK1, STX5, ENSG00000225850, WDR25, OGT, BMPR2,
LEPR, NHLRC1, SEMA3C, PEDS1, WARS1, ENSG00000273269, DENND5B, FUT8, PSMA4, PPME1, ZNF696, HSD11B1L, DMTN, ENSG00000259349, TMEM37, ASAP2, SF3B5, RFESD, ENSG00000263884, DCAF12, PARVB, ARMC2, SERF2, ENSG00000237436, AC025283.2,
IFI6, AP001453.1, KRAS, RALGAPA2, RNF170, CCNY, ARL2, MAP2, CASP3, AC108142.1, AGK-DT, KPNB1-DT, ENSG00000270533, CDK8, EVL, ZNF345, FBXO34, C19orf38, NEDD9, PLRG1, ADRM1, MEX3B, AL049874.3, NDUFAF6, IMP4,
PXYLP1, NEK5, MIR17HG, PROKR1, UVRAG, RUNDC3B, AC018553.2, CIRBP, ENSG00000227110, AP1S1, NUTF2, ENDOV, ENSG00000279283, SPRY4, NUDT8, BTD, SNHG5, REST, CRLS1, ENSG00000262481, SEPHS1P6, CENPB, VPS36, SNURF, PEX3,
ZFP37, ENO2, MLLT6, SNHG10, APOLD1, TPGS1, GGT7, AL365295.1, ANKRD23, CD63-AS1, YARS2, STK38L, MCM3AP, RSPH1, ENSG00000236677, ENSG00000260735, ENSG00000260018, RANBP1, ENSG00000280607, RTN2, PIP4P2, BLVRB, PRR5, ACTRT3, PIGP,
ZFP14, C1RL, COPS7B, ROMO1, ENSG00000148362, TENT5C, CFAP57, MMP24OS, HMG20A, RDH5, FA2H, ENSG00000261029, RNF38, RN7SL521P, TMCO6, CAP1P2, FRMD6, ZNF232-AS1, CA2, MAD1L1, NFKB2, GGNBP2, TKFC, MESD, AC145285.3,
PCDHGA1, PHYH, ZNHIT6, AC001226.1, LINC02577, PCBP1-AS1, PQBP1, CUL9, SRD5A3, CKS1B, DYNC1LI2, ABT1, BBOF1, SIL1, AL034548.1, GPRC5B, STEEP1, PDE2A, POLD3, RAB3B, TIMM10, AC005332.4, VAMP4, MYO19, TMEM170A,
RTN4, CCNT1, RYK, AKAP7, SSTR5-AS1, LINC01635, SLC35A5, INO80B, BCRP8, PNRC2, MKNK2, MZT2B, COPG2, ENSG00000234690, PARN, RNA5SP155, RADIL, ACP6, MTNAP1, ENSG00000276805, TM7SF3, ENSG00000231770, ENSG00000226843, C21orf58, ZNF12,
OGFOD1, ENSG00000228274, NSMAF, EIF4E2, NAA60, SRRD, ENSG00000260519, LINC01775, MRPS31, SMARCD1, TPM1, LINC02249, NDUFA12, ENSG00000271099, IRF2BP2, GABRG1, SRP9, CBR1, TRAPPC2L, FLNC-AS1, OAZ3, MAN2A1, DTD2, ENSG00000227398, TIGD1,
KRT42P, ENSG00000260475, TXNRD2, AC025048.1, ASAP1, PC, REXO1, KATNA1, NENF, C1orf53, POLG-DT, NRP2, ENSG00000243024, SMPD4, AP1M1, KIF3C, COMMD1, ATL2, RPS17, ENSG00000255330, SNAI3-AS1, STIM2, NUMA1, MIRLET7I, CAPG,
DDX60, TNFAIP8, ANKRD39, LINC01547, TLCD3B, HAUS2, LINC01322, XXYLT1, GARRE1, CTSA, CCNG2, ADAM17, SDHAF2, GSTZ1, COG8, SNORD12C, ENSG00000279799, AP5M1, ENSG00000273712, TRIM32, MOB3A, BSG, TRIP11, NOC3L, SGMS1,
TUFT1, PGAM5, ENSG00000253618, SRSF6, RICTOR, AGTPBP1, ZNF572, CHMP4B, SPART-AS1, FBXO42, PEX16, RABIF, RNY3, PLCG1, LLGL2, LRIG2-DT, DENND4C, OXCT1, HDAC3, C6orf58, SNORA16A, KCTD5, TMCC1, RNPS1, ENSG00000124224,
RAD9B, SPOP, ST20-MTHFS, NCOA2, CACNA2D4, B4GALNT1, USP4, MYO1D, ZMYM1, PAFAH2, MAP7D1, PPAN-P2RY11, BLOC1S5, MRPS27, MIR155HG, LINC01431, SLC22A31, MIR548H3, LARGE1, TIMM21, CORO2A, FAM107A, ZBTB14, DENND2A, AC005696.1,
DPY19L1, PXMP2, ITPRIP, GTF2IRD1P1, CHCHD2P11, GCAT, TCF7, KANSL1, ENSG00000258741, NANP, LSM6, CNPY2, MIR132, PIGC, H2BC13, SLC43A2, SPEF2, STX8, ZDHHC4, AHCTF1, SEM1, ATP5MF, MAP4K2, DAP-DT, TMEM176B,
MRNIP-DT, TMEM38A, NAGPA, PTPA, AL162386.2, MAPKAP1, FAM110A, CHMP1A, ALG5, OSGEPL1-AS1, ZNF558, ZNF146, MPDU1-AS1, ENSG00000267174, DECR1, PSCA, TSPAN17, ZNF470, FXN, DDB1, LGALS1, SH2B2, TNRC6B, CCDC14, ENSG00000258658,
AP001160.3, AL138885.2, HLCS-AS1, MORN1, POLN, MTX2, ARMC5, AC138466.1, SLC35D2, KIF23-AS1, CREB3, PLOD1, RPL32P27, METTL5, AC100793.2, CDKN2AIP, P4HTM, NIPSNAP2, EIF1, ORC2, ANXA2R, ENSG00000259943, STX16, PABPC1, MRPL24,
POLG, SNRPA, MDGA1, APLP1, SNX12, CENPK, MTOR, HJV, RBM45, USP15, DPH5, CEP250, TSFM, CLK2, SLC24A1, PARP3, TRAM1L1, OSGIN2, PDHB, ENSG00000260156, TRBV13, CACYBP, RPRD1A, HIST2H2BB, BAZ2B,
ENSG00000258924, ME3, ENSG00000216775, ENSG00000271949, NHEJ1, HOXA13, PAICS, RUFY1, MCM3AP-AS1, IFRD2, PALB2, GSK3A, DNAH11, ENSG00000271040, NCBP2AS2, PRXL2C, KIF18A, MIDN, TRMT61B, RPL23AP79, ITPR2, NTNG1, API5, ARF4, COQ5,
PPP6C, AL049780.2, SNAPIN, MAN2A2, ZNF221, ENSG00000253483, SLC5A3, CEP350, ATP8A1, SSBP4, CHCHD1, C8orf88, CTCF, ABCA7, E2F4, C3orf86P, AC006116.9, ZBTB24, DTWD2, WBP4, GASK1B-AS1, HM13-AS1, FBXO30, ECI2-DT, MIR4538,
IGBP1, TDP1, PAN3, ENSG00000233797, PDGFB, COPS8-DT, NANS, SNRNP48, LBHD1, TRIM36, G3BP2, DPP9, TMPO-AS1, ALDH1L2, SALL4, CYP2J2, NDUFB10, NRBP2, ZNF542P, RPTOR, SPART, HR, TMEM72-AS1, ENSG00000261202, ARB2A,
TSPAN4, ENSG00000262879, KANK2, TEAD4, MCM8-AS1, SLC39A13, PA2G4, MSI1, GRAMD4, TAOK2, KIFC3, FMC1, FAM187A, CCDC33, ISCU, RAB28, HMGB1, TSEN15, ENSG00000156273, ZNF768, AL031985.3, SMS, SIAE, KCNJ4, AL162171.1,
ZNF3, CFAP210, LOC124905134, SURF4, ENSG00000259053, MEX3D, RPL31, CUL4A, SF3B4, ZBTB37, RAD23B, HENMT1, STAG1, NET1, TIPARP, IFNAR2, EEF1A1P23, AC106028.2, DCTN5, NME8, DYNLL2, STKLD1, TMEM222, ENSG00000244036, ENSG00000279472,
FNIP1, CDH22, NAV2, WDR47, DNM3, CTBP2, NEMP2, DIABLO, LINC00917, THAP2, ARHGEF17-AS1, CTTN, AL589843.1, IFI27L2, RHEBL1, PRMT1, ENGASE, XPNPEP3, TOR4A, TDG, ENSG00000226853, TULP3, RPS7, BRI3, TAF13,
CXXC1, NUSAP1, PSPH, LINC00240, ATR, AC005828.4, NAA15, MT-TK, FMR1, RN7SKP114, DARS1, LPCAT2, PARP10, MIIP, MT-TC, GTPBP3, ABCB9, EHMT2, MRFAP1L1, CHD3, RAB40B, ANKRA2, TTYH2, IFT140, ENSG00000242242,
ATG12, IGSF9, NDUFS7, DYRK1A, DPT, USP38, MT-ND4, LRP3, UNC45A, TFB1M, ZNF84, HNRNPD, TGM2, LINC01275, KLHL7, TMEM30A-DT, PCK2, ZNF212, VWA8, SAFB2, AC079385.3, AP001107.5, BCAT2, MMEL1, RBM33,
ZNF569, SEMA5B, MIR759, CDC16, NBPF19, KLHL21, ENSG00000259685, PCBP1, SLC29A3, HERPUD1, NFKBID, PLCB3, MIR4638, RMDN3, ITPRID2, PSMC5, RN7SK, SPSB1, LIG1, RIPOR3, ENSG00000159216, SNX18, TRHDE, ENSG00000272146, DCK,
RPL5, ZNF175, MTF2, GPR35, AC012368.1, UPF3B, LRRC57, LENG9, CYB561A3, ABHD18, MEMO1, COMMD2, ZNF583, CSNK1G2, C17orf75, ZCCHC4, SFTPC, FADS1, GNPDA1, SYT7, ECE2, AC003102.1, SARDH, ZNF26, PCNT,
ALG1L9P, PLEKHA8, SOCS3, ENSG00000206417, TIGD2, PPARGC1B, ZNF571-AS1, C7orf25, OARD1, SNHG19, NAPRT, SGK3, LOC102724159, TMEM131L, PCNX1, IFRD1, PPIL2, CARTPT, SIRT1, ENSG00000255642, TBCEL, IFNAR1, LOC124900339, DDX5, CATSPERD,
RELA, TPRA1, PCYOX1, RSF1, NDUFAF1, SHCBP1, ENSG00000276089, LIN54, USP45, LRRC41, RAD17, MIR1302-5, KLC4, CRYZ, ENSG00000229766, ENSG00000196605, RIOX1, DCUN1D4, AURKAIP1, CATSPERG, ROM1, LOC105376429, COQ8B, JAKMIP2, EIF3D,
MTBP, MIOS, MYO3A, FBXO15, FNDC3A, DAXX, SCRN1, FRYL, CALB2, SMIM2-AS1, ZCCHC8, RN7SL181P, TSPAN12, C18orf32, SMARCD2, ENSG00000230555, TMC7, SGIP1, ALG1, CCDC93, CD300A, PDK2, TNS2-AS1, DPYSL3, RNASEH2A,
MRPL39, ADCK5, IDH2, TRMT1, LCMT2, USHBP1, ENSG00000258256, FAM222B, APOL2, AC007405.2, MARCHF3, GPR158, EP400, ENSG00000259827, EIF2B1, LRP10, ZC3H3, SETD4, PDCL3, NMT2, PPP1R12B, ZC3HAV1L, ENSG00000228265, LINC02418, AC073263.2,
DLGAP5, RPS8, LPIN1, LMTK2, SNX1, TUBA4A, RELL2, ZNF84-DT, PLOD2, DDI2, TYW5, SETD6, ENSG00000279220, SYNM, YAE1-DT, ENSG00000231856, CCSER2, ATG3, BMP2K-DT, SRGAP3, ZNF667, ATIC, SCARB1, POLD2, CABLES1,
ENSG00000259424, DNPEP, ATP6V0A2, TMEM18, TBC1D4, MIER3, S100A4, SSR4P1, GLI4, UBE2D2, RAI1, MRPL13, RAB14, WDR24, GDI1, AC068724.1, ZNF32, ZNF331, ENSG00000253688, TMBIM4, SYNE3-AS1, COMMD3-BMI1, ANO3, ENSG00000253549, SPIRE2,
GPX3, LAMC1, ODC1, ENSG00000259363, GDPD1, ENSG00000225760, SLC38A2-AS1, LINC02846, ENSG00000233246, ZDHHC14, REXO2, DDX50, ESYT1, CYP2U1, TRCR1, MTCH2, RNASEH2C, EDIL3-DT, FBXO34-AS1, OGDH, ABCC3, TNS3, SYPL1, ENSG00000251535, AVL9,
PRIMPOL, KAT6B, POM121, ENSG00000278077, ZNF844, LOC101929566, DENND1A, AKAP1-DT, GTF2F2, MRNIP, NBPF14, PBK, EZH1, SLC7A5, GLUL, ZBTB34, PPIP5K2, POLE3, FAM21EP, PSMD12, PFKFB3, TEX30, ARL2-SNX15, TSTD3, ZBTB7A,
KTN1, SAV1, MIR4530, RNF130, SYNPO2, SHANK2, SS18L2, ZNF625, ENSG00000281348, IL1RAP, ENSG00000261420, SNX5, MTA3, CDH24, VPS13C, ZNF580, RAF1, TK2, ITPKC, SVBP, ZNF410, EIF4A2, SEPHS1, GAA, SMCO4,
VANGL1, PNP, TINF2, MGC16275, DOK1, SMG7, AC004839.2, PLD1, CCDC74A, MIR4470, VMP1, COQ7-DT, LOC105370921, ZNF891, MSRB2, MKS1, LAMA5, MARS1, GTF2IRD2B, AP4M1, COXFA4, CEP15, LOC101927993, VIP, MGLL,
CHMP5, NCKIPSD, MTMR9, SIMC1, PCGF3-AS1, RBM22, GNPTG, MIR3189, DHTKD1, CBFA2T3, ENSG00000269139, GPR176, CEP152, GNAS, LOC102723324, ST3GAL2, SDF4, ELAC1, IARS1, UBXN6, ENSG00000269069, ITGA7, MUC1, GPR176-DT, ENSG00000249741,
LIPA, TWF1, TRADD, ENSG00000158169, ACTN1-DT, DBI, ITGB1-DT, ASXL1, MZT2A, RNH1, DYNC1LI2-DT, THOC1, HBP1, ENSG00000260233, CRY2, SRA1, ENSG00000233225, AAMDC, ENSG00000225975, ANAPC10, BPNT1, LOC100996660, TMEM179B, GKAP1, GIPC2,
SLC41A3-AS1, DSTN, STOML1, RFXANK, TRAM2, NME1-NME2, HMOX1, GTF3C2, SELENOM, MAF1, TKT, DCAF11, ARMH3, STX5-DT, TMEM259, PTBP1, TMEM50B, PNKD, TMEM150A, CERS5, STT3B, CDK5, MAP3K14, PAK4, RCN2,
AC106789.1, WDR11, AP001160.2, LINC00114, LRCH3, PGK1, CD46, ENSG00000253695, GNB1L, CNOT8, SENP2, HS6ST1, FERMT3, RNF4, MAMSTR, DDX60L, VRTN, CPLANE2, VARS1, KIAA0232, PTCH1, LRRC63, DEPDC5, ADAMTS3, TMEM128,
URB1, SNX3, RCL1, THSD4, WDR62, TBK1, TMEM248, PTCD1, ZNF770, CHAMP1, GPNMB, SNX25, AL157813.1, UFSP2, AC233992.3, SLC47A1, ZNF761, ENSG00000205464, MGAT5B, KREMEN1, PTDSS2, MUL1, AC004054.1, ZNF484, ENSG00000226747,
SEPTIN4, NPTN, TFRC, SOCS2, NAA50P2, EIF2D, UPF2, HPRT1, ALDOA, ENSG00000260342, HOXA6, DNAAF5, ALOXE3, GEMIN5, ELOC, TENM3, AC000120.1, ZNF132, RXYLT1-AS1, CALM3, ZBTB11-AS1, DIDO1, AP2A2, RBM14-RBM4, ENSG00000225446,
TSPAN19, ENSG00000260000, TBC1D17, ZMYM5, PPM1K, YY1, AC010487.3, CEBPZ, HLF, POLR2I, SLC7A6, SNX2, HACE1, SOX6, ACBD5, PKDCC, LIFR, FGF7, EIF2AK1, ZC4H2, ENSG00000228288, KLRG1, GAK, LINC02872, LTO1,
GPT2, ZNF560, PIAS3, DYNLT2B, HACD3, KDM4B, ZXDC, PLAGL2, UPF1, ENSG00000258017, C2orf76, QTGAL, PSMC3, PTK7, RSPH1-DT, SERBP1, DYNLT2, MAD2L1BP, UBQLN4, CENPS, AL138966.2, LINC02623, LRRD1, CRYBB2P1, XPO1,
CRPPA-AS1, PLGRKT, ZMYM6, RNF149, TMEM145, VPS13D, DENND6B, ARHGAP17, FBH1, ENSG00000250622, SRBD1, AMN1, CLDN14-AS1, ZNF56P, ZNF808, RNF114, HDAC2, PDLIM3, ENSG00000251151, EYA1, BCL2L11, ZFR, DCAF15, ENSG00000186301, LONP1,
AC074011.1, ENSG00000141858, IRAG1-AS1, AL731577.2, ZNF497, SLC25A19, TCF12, ZDHHC12, SMIM24, GAD1, LNC-LBCS, DPF1, SANBR, EEF1D, ZFTRAF1, SEPTIN8, PRR29-AS1, ZNF391, CFAP69, TIFA, PIN1-DT, RNVU1-2A, QRICH1, CCNDBP1, USP35,
GLT8D1, EIPR1, MAP4, CLTC, ZFP30, ENSG00000279476, ENSG00000279605, EIF5A2, UBE2V2, KIAA1217, VPS72, COL6A4P1, EVI5, DIAPH1, TSLIG1, LRRC1, LINC00886, GALNT11, DRG1, EDIL3, S100A6, AC110769.1, SMG1P3, CACUL1, CAMK2D,
TTC9C, ACTR3, VIRMA, SCARB2, ENSG00000252211, ENSG00000255104, MIR4453HG, LOC124909376, TMUB1, SERGEF, NPC2, TSNAX-DISC1, IBA57, SZT2, TMEM41A, CD58, PRIM1, CRYBB2, CAV2, DLGAP4-AS1, USF1, ENSG00000275630, DHX16, TBCD, YWHAQ,
TBC1D31, ZNF160, C5orf34, ZFP69, SERAC1, BACC1, CHID1, AC016773.1, FBXL7, AL442128.2, LOC124900372, ZNF251, MIR6853, ENSG00000234233, TFG, SEPTIN1, ARHGEF7, CPNE4, AL445645.1, LINC03065, ACIN1, TRIP6, LMBR1, COLEC11, FZD9,
TSC22D1, BCL2, EHD3, TENT4B, ACP2, SNX15, GSDMD, UBXN2A, DOCK10, DRC8, LRRC37A3, TP53BP1, TBC1D9, TMEM187, USP7, ADNP, SLX9, ENSG00000271119, B3GALT4, LAMB1, SMAD7, TXNRD1-AS1, RBBP8, TMEM60, BMF,
ENSG00000242073, FZD4, PDHA1, DCP2, PAIP1, AC016405.2, SNHG15, SPATA7, AC021491.1, ACTMAP, GABARAP, EIF5B, FNDC11, EZH2, PWWP3A, RPA2, LARP1B, TSEN2, MPHOSPH6, TUBAP11, UNC50, FKTN, YPEL5, ENSG00000269014, SPTB,
SHOC2, FKTN-AS1, ENSG00000283577, ENSG00000273345, ACTL6A, MIR6781, BCAT1, PIGX, SLC38A9, TTC14, TTLL12, RPS20, OIP5, ERI1, ENSG00000230641, CARM1, VPS18, CNOT1, SAP18, TENM4, NIN, HIBCH, PYGL, OGFOD3, LNCOC1,
ANGPTL6, KMT5B, TSTD2, ADAM10, QDPR, ELOVL6, RPS2P32, ARHGEF10, POLR1B, CAPN5, GLIPR1L1, NIBAN3, TRIP10, ENKD1, LEF1-AS1, TRIM62, APIP, ZNF292, ENSG00000238132, SYBU, SCAF8, TPH2, RASA4, NCAPH2, DBP,
LPCAT1, GTF2IRD1, ALAD, DMXL2, HDAC6, RAB30, TADA2B, ATAD3B, PUM1, ATN1, LLPH, ZNF699, GID4, ENSG00000200084, TRAP1, CDK2AP2, AGPS, ENSG00000250222, USP46, SOS2, ANKRD13C, RBM27, IFT56, AC022113.1, HDLBP,
TIMM17A, KLC2, NCBP1, TUBA1C, CTNNA1-AS1, ENSG00000259115, STX16-NPEPL1, MTUS1-DT, RBFOX2, TMED3, JAGN1, ZCRB1, ACADS, RPS27AP4, HNRNPL, SLC6A2, ENSG00000259712, ENSG00000283515, NLE1, MTLN, RPP25L, BTBD1, TGIF1, CANT1, GPR37,
NACC1, AL590787.1, ENSG00000279988, ZNF767P, OMA1, MARK3, IDE, ZNF195, SLC20A1, DERL2, MB, DDX11L2, SNHG26, AL160006.1, ABHD3, RHEB, ENSG00000271361, LOC283683, TMEM161B, CBX1, HNRNPAB, PGLS-DT, SLC25A28, AC007728.3, MGA,
GRSF1, IFT38, TXNL4A, AK6, CENPF, AC104662.2, PCDHGA2, WDR20, E2F7, PRAME, CAPZA2, REX1BD, TARBP2, LINC02851, TAP2, ENSG00000260657, FGGY, ARHGEF25, FBXL18, WDR17, CENPQ, DNAAF3, ENSG00000260488, TERF2, ENSG00000280040,
NCOA3, CD300LG, ANXA4, LSM12, TMEM14C, FOXP1, STAM, CMC1, CREBZF, RASGRP2, AP3S2, TOR1A, AC125494.1, FIS1, MRPL17, SKOR1-AS1, AGO1, NDEL1, MUS81, KLHDC2, IFI16, TIAL1, CYP20A1, AC124067.1, ENSG00000228015,
ENSG00000267001, ZNF334, SUGT1-DT, ANAPC5, BMP7, GLRX2, ENSG00000256825, IQCB1, TRAM2-AS1, RHBDD3, ZC3H6, HARS1, CD55, TMEM143, FRG1HP, AC127002.2, CTDP1, RNA5SP146, R3HDM2-DT, R3HCC1, LUM, ZNF527, AC147067.1, SATB2, PAPSS1,
SAMHD1, ATF6, ENSG00000258384, ENSG00000274922, GK5, KCNG1, ENO1, GSTM1, NCAM1, CA5B, ENSG00000258793, AC104123.1, SPIDR, SLC35A4, ADCYAP1R1, SLC36A1, NCKAP5L, SPA17, ZNF778, ZNF446, NPHP3-ACAD11, BX323046.1, AC008760.2, CDK19, WRAP53,
SPRY1, ENSG00000272057, ACVRL1, CCDC167, GULP1, NLRC5, ARHGEF19, RSRC1, ENSG00000224086, GBA1, MTCH1, ZNF775, ENSG00000258691, LLPH-DT, PDLIM7, FRG1FP, KMT2E, FECH, CSTPP1, NAA40, NRSN2, ZNF182, GNA15, EXD1, ZNF678,
SNX22, SCAMP1, ESCO1, MRPL3, PPM1G, ADISSP, TOMM6, SMAD2, SIX5, AMZ2P1, IZUMO4, RN7SL198P, SAPCD2, ENSG00000255234, UBQLN1, TPMT, RIPK1, NMRK1, LOC124906195, UBE2G1, AHCYL1, ENSG00000282827, SDHB, AC068418.1, LINC01347,
NSFL1C, XPOT, TMCC1-DT, MACO1, KEAP1, SLC9A8, E4F1, AC123595.2, NUP93, CDC50A, DNAJC27-AS1, GABPB1, ALG6, ENSG00000233825, MBD2, PIKFYVE, SYMPK, ALDH3A2, TEX261, ENOX1, TTC23, PATZ1, UBAC2, GOLGA4-AS1, ZNF879,
AGMO, KAT6A, STAM-DT, GAN, PRRX1, BAX, RAD50, LDHC, SCRN2, GLIPR1, VPS26A, ZNF22-AS1, AC009133.4, KCNH5, ENSG00000196096, NPIPB2, PREP, MANBAL, XPO4, ENSG00000261332, HEMK1, ITGA2B, SAMD13, AC026620.1, ASNSD1,
ZKSCAN3, SCAF4, ZFX-AS1, UTS2B, ZNF561-AS1, GALT, SERTAD3, CSRNP2, GTPBP2, GEMIN4, POC1A, KDM3B, NMU, RFX7, IFT25, PSMA6, KLF1, NFKBIA, ENSG00000255439, CNOT12, NOL6, NUDT17, IKBKG, USP2, LINC02610,
GPAT4, AL137856.1, AL391069.3, RNF141, GAS1, ZFAND1, APMAP, SLC27A1, ZNF91, IRF2, B3GALT9, MTCL3, POLDIP3, VIRMA-DT, CTH, KIFC1, RAB6A, CD99P1, SRM, ATP23, MRPS23, Y_RNA, GABRB1, AL512625.2, KICS2,
ARID2, SNRPE, CGRRF1, TGFBR1, TCAM1P, NEPRO-AS1, ZC3H10, ENSG00000196741, DRAP1, YJU2B, NUP88, GAMT, MPHOSPH10, RRP1, IARS2, KIAA0319, ATP6V0C, CUTA, S100A11, CFAP97, CNST, A2M-AS1, HSPD1, PTOV1, CAMKK2,
UBE2F, VHL, SLC4A4, RUNDC3A, PITPNM1, KHNYN, SLC25A12, ENSG00000214347, PEX5, PFN4, SETD3, FANCI, ATXN1L, LRRC75B, ENSG00000259054, CABLES2, CENPU, ATG2A, ENSG00000111671, MALAT1, GAREM1, SNORA13, ENSG00000267335, FBRS, GALC,
NR1H3, DNAAF10, ENSG00000254680, ZNRF3, ATXN7L3B, ECI1, GALNT6, RPL36, UBALD2, FAABTP, GFUS, PARP6, PCYT2, AC012313.7, PI4KB, ITGB3, DOLK, SEC24D, MIR3928, POLR1H, ANGPTL2, ELMO2, ATP6V1E2, GNPNAT1, ZNF672,
NPLOC4, NDST3, PLEKHJ1, PHF19, DSN1, DDIT3, TTLL11, BMP1, KCTD17, CEP95, RBL1, BICRA-AS2, CROCCP2, RPL22, ZNF747, ADD1, TGFBI, ENSG00000257327, MALT1, GATA2, ENSG00000270775, RBM4, ENSG00000230910, CHMP1B, PSTK,
SLC38A4-AS1, SEPTIN11, HELB, DNTTIP2, CDIP1, LINC01145, PPFIA2, RNVU1-15, LCLAT1, AFF4-DT, LIPT2, MT-ND1, LEMD2, ASPH, HSPA14, ZIK1, FAM133B, ACSS2, ZNF578, ZNF425, RNU1-39P, CMIP, AC079305.1, ACSL6, ENSG00000261431
